GO term: histone H4 acetyltransferase activity
Species: Rattus norvegicus
Database: Gene Ontology annotations
Description: Catalysis of the reaction: acetyl-CoA + histone H4 = CoA + acetyl-histone H4.
Identifier: GO:0010485
Synonyms: H4 histone acetylase activity; H4 histone acetyltransferase activity
Parent terms: is a histone acetyltransferase activity
Child terms with annotated genes: histone H4K5 acetyltransferase activity (11); histone H4K8 acetyltransferase activity (11); histone H4K12 acetyltransferase activity (12); histone H4K16 acetyltransferase activity (4)
Aspect: molecular function
Evidence codes: IBA biological aspect of ancestor; IEA electronic annotation; ISO sequence orthology; ISS sequence or structural similarity

Genes annotated directly (6):
- Hat1 (histone acetyltransferase 1): enables, IBA
- Ing3 (inhibitor of growth family, member 3): contributes to, ISS; ISO
- Kat7 (lysine acetyltransferase 7): enables, IBA; ISO
- Naa40 (N(alpha)-acetyltransferase 40, NatD catalytic subunit): enables, IEA; IBA; ISO
- Naa60 (N(alpha)-acetyltransferase 60, NatF catalytic subunit): enables, ISS; ISO
- Usp22 (ubiquitin specific peptidase 22): contributes to, ISO

Genes annotated directly: enables, ISO (6):
- Kat5 (lysine acetyltransferase 5)
- Nat8f3 (N-acetyltransferase 8 (GCN5-related) family member 3)
- Naa50 (N(alpha)-acetyltransferase 50, NatE catalytic subunit)
- Atf2 (activating transcription factor 2)
- Ep300 (EP300 lysine acetyltransferase)
- Kat8 (lysine acetyltransferase 8)

Further genes annotated to more specific terms (9):
- Brd1 (bromodomain containing 1)
- Brpf1 (bromodomain and PHD finger containing, 1)
- Brpf3 (bromodomain and PHD finger containing, 3)
- Ing4 (inhibitor of growth family, member 4)
- Jade1 (jade family PHD finger 1)
- Jade2 (jade family PHD finger 2)
- Kat2a (lysine acetyltransferase 2A)
- Kat6a (lysine acetyltransferase 6A)
- Meaf6 (MYST/Esa1-associated factor 6)
